Organism: Homo sapiens
Source: ChEA3 tissue library, retina
Content: genes co-expressed with the factor in samples of this tissue

Co-expressed genes (300):
PHF14, CREB3L4, RCOR2, BEND4, NVL, PTBP2, H2BC3, CRABP2, BCL11A, SEMA6C, H3C6, MTCL3, CARD9, GCK, DEUP1, H2BC27P, B4GALNT4, PSPC1, RADIL, H2AC16, CELSR3, KDM1A, CRACD, CCDC138, GADD45G,
CCDC88C, H3C12, ACVR2B, GPR19, SINHCAF, SLCO5A1, SHF, ADGRA3, CCDC60, NRARP, WDR33, MTF2, KLHL23, NSUN6, ZNF138, GRIP1, PTCD3, ZNF141, RAB39A, H3C3, AC007256.5, CHD1, H2AC18, TGFBR1, C10orf105,
CCNJ, SUV39H2, N4BP2, PLCL2, DHX15, ING5, PLPPR5, FOXN2, LHX3, BTBD17, TMEFF1, CACNA1H, ADGRB3, ATXN7L2, ITGB3BP, RASGEF1B, TCERG1, H2BC8, FAM117B, EPHA8, SLC38A9, H4C13, H3C11, ARL5B, MAPK15,
CLXN, TEX15, ZNF3, SYK, SP3, LFNG, GNG4, LCORL, ZSCAN23, TUBB2B, ROBO2, SH2B2, KCNK3, SIX6, H1-3, H1-5, NHSL1, MVB12B, KCNF1, H2BC14, H2BC26, TAS2R19, GUSBP3, PSMG4, AC092835.2,
REM2, TAS2R64P, MPRIPP1, ZSCAN16, MAML3, TAS2R20, SLC10A4, CNOT10, MTX3, CDKAL1, CIMIP2C, H4C4, DHX9, ZMYM2, TAS2R15P, CIB4, CHD7, ZDHHC22, DLL1, NFXL1, SLC22A23, RBM15B, SMARCAD1, GRIK3, XPO5,
TEKT2, CACNA1B, LDLRAD3, ZNF670, WDCP, GPHRB, NUP133, TPR, KIF26A, ME3, RP11-974F13.5, TRIM24, ZNF107, CARMIL3, HAUS1P3, CNTRL, ZNF678, SNAPC3, KRT18P63, PCDHA5, RP11-673D15.7, SACS, NEUROG1, LCOR, H2AC8,
H2BC6, FOXG1, MLLT10, ZBTB39, FANCC, SLC6A18, TAS2R13, COL16A1, MRPS31, RIF1, ITPRIPL1, ENAH, LRRC10B, PCDHA8, SLC35E2A, DNA2, DLL3, PRIM1, LOXL3, BRSK2, FAM163A, RAX, TUBA5P, PBRM1, CPSF6,
RIPPLY2, SETDB1, AC092881.1, GEMIN5, TRIM13, TET3, AC006042.8, ACBD6, UBR5, THUMPD2, PDE7A, TAS2R46, BPHL, INTS7, CDH12P2, DDX18P5, GUCY1A2, MCC, PHB1P4, ACAP3, AC011290.5, PCGF3, PCDHA3, KIAA1958, POLB,
RP3-403A15.5, TOPBP1, WDR27, RP11-573M3.3, PCDHA2, DISP3, KIF19, RP11-367O10.1, NPR2, SLC29A3, CD27, CCT6A2P, KIF12, NAA16, TIAM2, ZBTB12, RP11-429P7.1, CLDN20, RP11-631M21.7, HADHAP1, SMARCC1, CCT6A3P, TAF1A, SLC39A10, EML4,
EZH2, PMS1, ANKRD31, TAS2R31, TADA1, ZSCAN12, RBBP4, KCNS2, RP11-576C12.1, ZFP69, LIMD2, FUBP1, RP11-87O11.1, MFNG, TAS2R18P, NDUFAF7, MYO16, GCFC2, CNTLN, AF131215.1, RP11-1023L17.1, SECISBP2, GPRIN3, TAS2R12P, MACROH2A1,
MCMDC2, YEATS2, TDP1, AC073410.1, GUSBP9, RP11-313C15.2, RNF138P1, STX18, OSBPL9P4, RP5-916O11.3, GREB1, GPC2, KALRN, ARID1B, IP6K2, PRDM1, SVBP, ZNG1A, WDR75, RIMKLBP2, NCBP1, ZSCAN12P1, STOX2, KIF15, COL2A1,
ZBTB10, ZNF669, RP11-414C16.1, IGSF9B, SPAST, BTG1P1, PBX1, TAS2R50, ACTG1P18, XRCC5, FARP1, DYNLT2, FAR2P3, NFRKB, RBM12B, RP11-136C24.3, ACMSD, PAPOLG, PRTFDC1, ZNF852, ACTL6B, TFDP2, ATF7IP, TNKS, DNMT3A

Transcription factor: HES6 (hes family bHLH transcription factor 6)
